Organism: Homo sapiens
Source: Enrichr library Reactome 2022
Set type: genes taking part in a curated pathway
Resource: https://reactome.org/download-data

Genes (13):
- FGF1 (fibroblast growth factor 1)
- FGF13 (fibroblast growth factor 13)
- FGF16 (fibroblast growth factor 16)
- FGF17 (fibroblast growth factor 17)
- FGF18 (fibroblast growth factor 18)
- FGF20 (fibroblast growth factor 20)
- FGF23 (fibroblast growth factor 23)
- FGF4 (fibroblast growth factor 4)
- FGF5 (fibroblast growth factor 5)
- FGF8 (fibroblast growth factor 8)
- FGF9 (fibroblast growth factor 9)
- FGFR3 (fibroblast growth factor receptor 3)
- GALNT3 (polypeptide N-acetylgalactosaminyltransferase 3)

Gene set: FGFR3 Ligand Binding And Activation R-HSA-190239
